Organism: Homo sapiens
Source: Enrichr library HuBMAP ASCTplusB augmented 2022
Set type: marker genes of a cell type
Resource: https://hubmapconsortium.github.io/ccf-asct-reporter/

Genes (101):
CAPRIN1 WWC2 KIRREL1 ZFTA SMARCA1 TBCEL UBFD1 CHML CD276 SPDL1 GLRB ZKSCAN2 ARMCX2 FADS2 XPO7 AJUBA STK38L ZNF300 MAGEE1 CRMP1 DENND5A WDCP TGFBR1 GXYLT1 KIAA1549L
TMEM47 SAMTOR PNMA1 KIF3C PIP4K2B ZNF607 FSTL1 GPR173 CHST14 TMEM237 ZNF532 MEX3C TSPYL4 LANCL1 PTK7 NDC1 TRPC1 PEG10 ARHGEF17 MYH10 NAP1L3 GTF3C4 DPY19L1 MLLT11 PFN2
SCN8A IPO5 RYK POGLUT3 HSPA13 GPRASP2 XXYLT1 ZBTB33 MEX3B COL4A5 SYT11 ST3GAL3 SACS FBXO30 PRKD1 SCHIP1 ZFP28 RP11-686D22.3 MAP1B MAP3K7 ATP2C1 B3GALNT1 RASSF8 DHX40 PAPSS1
TCAF1 MAGED4B CDH2 HSDL1 RTL5 C4orf46 TWSG1 GNB4 RBM12 DZIP1 WDR19 TUSC3 AMOTL2 ZKSCAN8 GLI3 LYPD6 FAM20B SMO ANKRD50 DPYSL4 C1orf198 DCBLD2 ZNF229 WASF3 BBS10
KLF12

Set: Corneal Endothelial cell - Eye
